Organism: Homo sapiens
Source: miEAA, miRPathDB GO Biological process mature

microRNAs (4):
hsa-miR-130a-3p, hsa-miR-145-5p, hsa-miR-148a-3p, hsa-miR-21-5p

microRNA set: endocardial cushion fusion
